Structure: adult tritocerebrum
Species: Drosophila melanogaster
Database: Alliance of Genome Resources curated wild-type expression
Description: Tritocerebrum of the adult brain. Substantial portions are below the level of the esophagus (Ito et al., 2014).
Identifier: FBbt:00007147
Parent terms: is a tritocerebrum; is a adult neuromere; part of adult intercalary segment; part of adult cerebrum
Child terms with annotated genes: prow (9); anterior maxillary sensory center (1); flange (4)

Genes expressed here (8):
- sNPF (short neuropeptide F precursor): (adult stage, immunohistochemistry) PMID:18803813; (adult stage, RNA in situ) PMID:18803813
- mGluR (metabotropic Glutamate Receptor): (adult stage, immunohistochemistry) PMID:11536189
- Pdfr (Pigment-dispersing factor receptor): (adult stage, in situ reporter) PMID:20394051
- ey (eyeless): (adult stage, in situ reporter) PMID:19140035
- qsm (quasimodo): (adult stage, in situ reporter) PMID:21530261
- Tab2 (TAK1-associated binding protein 2): (adult stage, in situ reporter) PMID:19140035
- ort (ora transientless): (adult stage, RNA in situ) PMID:16822982; (adult stage, immunohistochemistry) PMID:16822982; 1 more
- ChAT (Choline acetyltransferase): (adult stage, in situ reporter) PMID:19140035

Further genes annotated to more specific terms (11):
Gr66a, Vmat, Dh31, Gfrl, Oamb, Dh44, Lgr3, btd, dnc, Dop1R1, beat-Vc
